Gene set: HP_EPILEPTIC_AURA
Species: Homo sapiens
Database: MSigDB 2026.2.Hs, Human Phenotype Ontology
Description: Epileptic aura. An epileptic aura is a purely subjective clinical manifestation of an epileptic seizure. If an epileptic aura is not followed by loss of awareness or propagation to a bilateral tonic-clonic seizure then it is a type of focal aware non-motor seizure. []
Exact source: HP:0033348

Members (26):
KCNQ3, DEPDC5, PCDH19, NPRL2, NPRL3, ATP1A2, KCNJ10, GAL, SRPX2, SCN2A, MICAL1, ADGRG1, SCN8A, LGI1, PI4KA, RELN, CNTN2, EPM2A, SCN3A, TREX1, KCNQ2, PRRT2, CACNA1A, KCNA1, NHLRC1,
SCN1A
